Transcription factor: ZNF879 (zinc finger protein 879)
Species: Homo sapiens
Database: ChEA3 tissue library, other lower GI
Content: genes co-expressed with the factor in samples of this tissue

Co-expressed genes (300):
ZUP1, ZNF491, ZBTB26, RP11-514O12.4, PEX3, CCNJ, ZNF92, KLHDC1, XRCC4, ZNF181, GNPDA2, RPE, BBS10, AC008914.1, RP3-468K18.6, ZBTB6, LRRC40, AC069282.6, APLF, LPAL2, TRAPPC6B, DDX20, NFYB, PPP4R1L, TTC33,
NXT2, MTX3, TRUB1, CCDC82, SOCS4, TIPRL, MCTS2, TIGD7, TAS2R20, CTD-2623N2.3, TAF1A, ZBTB33, MOB4, ZNF182, TAF5, ZNF624, RNFT1, ELOCP19, RP13-210D15.8, RIMOC1, USP1, ARL13A, AL592183.1, ZNF354C, TRIM60P18,
SGPP1, LZTFL1, CTD-2062F14.2, RCHY1, FAM76B, ZNF214, RP11-603J24.9, RP3-382I10.7, LYSMD3, MBLAC2, STAM2, RP11-110I1.5, EFCAB7, FGFR1OP2, RBM7, TRIQK, TRIM23, CALM2P2, RIOK2, SRSF10, VN1R81P, RP11-611L7.2, INTS2, G2E3, ZNF770,
TLCD4-RWDD3, SCRN3, PHF6, AC019097.7, FANCB, OSTCP1, RAB28, ZNF25, SLC25A36, RP11-526D8.11, SLC25A40, RP11-724O16.1, CTC-493P15.2, FCF1P2, MANEA, C4orf33, CTD-2561J22.2, TSLIG3B, CHIC1, EED, ZNF727, RBM45, CBFB, WDSUB1, VN1R83P,
UBE2D1, COPS2, IMPACT, GTF2H2C_2, TAS2R10, CNOT7, ZDHHC17, CGGBP1, DCUN1D4, ZNF670, AC008746.5, MAK16, ELMOD2, PPP6C, RFXAP, B3GALNT1, ZNF326, PIGK, RP11-255H23.5, ZRANB2, VCPKMT, ATG4C, TRMT13, DCAF17, FOXD4L5,
RP11-397J20.1, RWDD4, RLIG1, STXBP3, ZNF654, BMI1, SNX16, GTF2A1, AACSP1, IGIP, BIVM, CATSPERE, GABPA, TMX3, TRAPPC13, SPCS3, ZNF721, RP11-210N13.1, RBAK, JRKL, TUBE1, MIS12, CTAGE7P, PCNP, TMEM167A,
KBTBD7, CARF, TTC14, UBLCP1, DSCC1, EPM2AIP1, SLC68A2P, APPL1, TMEM263, NOXRED1, PHTF1, SLC22A16, PPP2R5E, RBM26, IMPG1, FASTKD3, ZNF726, ERGIC2, LRRC39, PCDHB12, ZNF107, ZNF680, ARL6, RP11-777F6.3, SIRT1,
DCK, FAR1, LIN9, RP11-488L18.4, ZNF449, CRYZP1, ING3, RP11-242D8.2, RBM18, KIAA1586, FMR1, BCLAF1, IFT80, PHEX, PDE6C, RP11-258C19.4, RCOR3, PCDHB6, C18orf54, WDR36, MYBL1, SLC10A5, RP11-814E24.3, CASD1, ZFP1,
RAB18, UFM1, PAX6, GOPC, VPS26A, PAIP1P1, CPNE3, RP11-517P14.7, UBE2E1, RP11-678L1.1, MIER1, FBXO11, ZHX1, RBBP4, HAUS6, PDIK1L, IPO7, YOD1, TAF4B, RANP4, KPNA3, SLC25A46, NEDD1, ZNF781, FAM199X,
ALG6, TBC1D15, SPIN3, ZNF17, ZNF878, ANKRD13C, PURB, ZNF260, RAB11FIP2, SYCP2, CMTR2, SCOC, DDX6, CEP85L, SUV39H2, GOLGA8J, SMIM13, AGL, RP11-586E1.1, BNIP3P17, ZNF180, ERI1, DCD, HLTF, PRPF39,
RP11-562I5.1, LIG4, ORMDL1, EIF3EP1, ZNF732, EIF4EP1, PPP1CB, PRPS1P2, CTA-246H3.11, RP11-458F8.1, MINDY3, ERVFRD-3, TMEM170B, ZNF146, INTS13, TAS2R14, FAM8A1, CERT1, ZNF887P, SFPQ, NUP54, GUF1, ZNF354A, AC007000.10, ZNF204P,
OCLM, PARPBP, ETAA1, SYNCRIP, RP4-800G7.3, SMARCAD1, ZNF572, ZMPSTE24, ZFP2, TEX30, GNRH1, RRM2B, YIPF6, CUL5, AC079753.4, SMC6, QKI, BAG4, TRMT1L, E2F6, PTAR1, WDR35, YTHDC2, POLI, MICU2
